# E2F mediated regulation of DNA replication

Organism: Homo sapiens
Source: Harmonizome dataset Reactome Pathways 2014
Set type: pathway

Genes (33):
- CCNA1 (cyclin A1)
- CCNB1 (cyclin B1)
- CCNE1 (cyclin E1)
- CDC25A (cell division cycle 25A)
- CDC45 (cell division cycle 45)
- CDC6 (cell division cycle 6)
- CDK1 (cyclin dependent kinase 1)
- CDT1 (chromatin licensing and DNA replication factor 1)
- DHFR (dihydrofolate reductase)
- E2F1 (E2F transcription factor 1)
- FBXO5 (F-box protein 5)
- MCM8 (minichromosome maintenance 8 homologous recombination repair factor)
- ORC1 (origin recognition complex subunit 1)
- ORC2 (origin recognition complex subunit 2)
- ORC3 (origin recognition complex subunit 3)
- ORC4 (origin recognition complex subunit 4)
- ORC5 (origin recognition complex subunit 5)
- ORC6 (origin recognition complex subunit 6)
- PCNA (proliferating cell nuclear antigen)
- POLA1 (DNA polymerase alpha 1, catalytic subunit)
- POLA2 (DNA polymerase alpha 2, accessory subunit)
- PPP2CA (protein phosphatase 2 catalytic subunit alpha)
- PPP2CB (protein phosphatase 2 catalytic subunit beta)
- PPP2R1A (protein phosphatase 2 scaffold subunit Aalpha)
- PPP2R1B (protein phosphatase 2 scaffold subunit Abeta)
- PPP2R3B (protein phosphatase 2 regulatory subunit B''beta)
- PRIM1 (DNA primase subunit 1)
- PRIM2 (DNA primase subunit 2)
- RB1 (RB transcriptional corepressor 1)
- RRM2 (ribonucleotide reductase regulatory subunit M2)
- TFDP1 (transcription factor Dp-1)
- TK2 (thymidine kinase 2)
- TYMS (thymidylate synthetase)

Link: http://www.reactome.org/PathwayBrowser/#/R-HSA-113510
